Organism: Homo sapiens
Source: Enrichr library Rummagene kinases
Set type: gene sets mined from supplementary tables of open-access papers
Resource: https://rummagene.com/

Genes (278):
ABCA1, ABHD10, ACAT2, ACD, ACLY, ACOT7, ADAM8, ADGRG6, AKAP12, ALOX15B, ANGPTL4, ANO1, ANP32E, ANPEP, ANXA6, APOBEC3B, APOBEC3D, APOBEC3F, APOBEC3G, APOBEC3H, AQP3, ARHGAP25, ARHGAP29, ATAD2, AXL,
B4GALT6, BCAP29, BDH1, BEX4, BLM, BMAL2, BRCC3, C2CD2, CALU, CAPRIN2, CCDC88A, CCNG2, CDA, CDC25A, CDC27, CDC6, CDH4, CDT1, CENPE, CENPU, CHEK1, CHPT1, CIDEA, CNTN1, COL17A1,
COL8A1, COL9A3, CORO1A, CTNNAL1, CXCL1, CXCL2, CXCL3, CXCL5, CXCL6, CYB5R2, CYP27B1, DCBLD2, DDAH1, DDX11, DDX11L8, DDX12P, DKK1, DLC1, DNMBP, DOCK4, DOCK9, DPYD, DTL, DUSP5, DUSP6,
ECHDC3, EDNRA, EFHD2, EGR1, EHD1, EHD4, EHF, EIF4EBP2, EIF5A2, EMP3, EPCAM, EPN3, EPS8, ERCC1, EREG, ESM1, EXOSC2, FANCA, FBXO17, FERMT1, FHOD1, FN1, FOS, FOSL1, FOXA2,
FOXD1, FRMD4A, G0S2, GART, GLDC, GMNN, GNG11, GOLIM4, GPSM3, GPX3, GRSF1, HBEGF, HEY1, HIPK3, HMGA1, HMGB3, HMGCS1, HNRNPD, HS3ST2, HSD17B2, IDH3A, IER2, IER3, IFFO1, IL13RA2,
INPP4B, INSIG1, ISG20, ISL1, ITGA3, ITGA6, ITGB3BP, ITGB4, IVD, KCTD12, KHDRBS3, KHSRP, KIAA0040, KIF14, KIFBP, KRT18, KRT8, L1TD1, LAMC2, LBR, LDLR, LPIN1, LPXN, LRP8, MAD2L1,
MAFF, MAOA, MAP2K1, MAPK1, MAPK3, MAPKAPK3, MCL1, MCM10, MCM2, MGLL, MIA, MMP1, MOK, MST1R, MT1X, MT2A, MUC5AC, MVD, NAB2, NASP, NAV3, NCAPG, NCAPH, NEDD4L, NOL6,
NPDC1, NRCAM, NRGN, NRIP3, NRP1, NSD2, NT5C, NT5E, NTSR1, ORC6, PCDH7, PCLAF, PDE1C, PDLIM2, PGM3, PHLDA1, PHLDA2, PITPNC1, PKP2, PLAT, PLEC, PLEK2, PLK4, PLLP, PLS1,
POLE2, POLR3G, POPDC3, POU2F2, PPAT, PPBP, PRRC2C, PRSS1, PRSS2, PRSS21, PRSS3, PRSS3P2, PTPN1, PXN, PYGB, RAB3B, RAC2, RASA3, RASIP1, RBCK1, RFC3, RGCC, RNF125, RRM2, S100A13,
SCCPDH, SCG5, SEC14L2, SERPINB1, SERPINB8, SERPINE2, SH2B3, SH2D2A, SH3TC1, SHCBP1, SIGIRR, SLC20A1, SLC2A14, SLC2A3, SLC35G2, SLC43A3, SLC7A8, SLCO4A1, SLIT2, SMTN, SMURF2, SORL1, SP110, SPATA20, STEAP1,
STEAP1B, STK39, SV2A, SYNJ2, TAGLN3, TFAM, TFB1M, TFDP1, TFDP3, TFPI2, TGFA, TGFBR2, TGM2, TIMP1, TIPIN, TMEM97, TNIK, TNNI3, TNS4, TOMM34, TSNAX, TSPAN5, TXNRD1, VDR, VEGFA,
VWA1, ZMYND8, ZWILCH

Set: PMC9195629-Table1.xlsx-Supplementary Table 1-ERK1 2 MAPK3
Study: PMC9195629
